Organism: Gallus gallus
Source: Gene Ontology annotations
Aspect: biological process
Evidence codes: IEA electronic annotation

Genes annotated directly (1):
- KDM3A (lysine demethylase 3A): involved in, IEA

GO term: formaldehyde biosynthetic process
The chemical reactions and pathways resulting in the formation of formaldehyde (methanal, H2C=O), the simplest aldehyde.
Identifier: GO:0046293
Synonyms: formaldehyde anabolism; formaldehyde biosynthesis; formaldehyde formation; formaldehyde synthesis; methanal biosynthesis; methanal biosynthetic process
Parent terms: is a small molecule biosynthetic process; is a aldehyde biosynthetic process; is a formaldehyde metabolic process
